Organism: Rattus norvegicus
Source: Rat Genome Database disease ontology annotations
Evidence codes: ISO sequence orthology

Genes annotated directly (1):
- Slc12a6 (solute carrier family 12, member 6): ISO from OMIM; ISO from ClinVar PMID:12368912

Disease: Charcot-Marie-tooth disease axonal type 2II
A Charcot-Marie-Tooth disease type 2 characterized by a slowly progressive sensorimotor peripheral neuropathy affecting mainly the lower limbs, resulting in distal muscle weakness and atrophy and subsequent walking difficulties, that has material basis in heterozygous mutation in the SLC12A6 gene on chromosome 15q13.
Identifier: DOID:0070838
Synonyms: CHARCOT-MARIE-TOOTH DISEASE, AXONAL, IIA 2II; Charcot-Marie-Tooth neuropathy, type 2II; CMT2II; SLC12A6-related condition
Parent terms: is a Charcot-Marie-Tooth disease type 2; is a autosomal dominant disease
